# photosystem

Organism: Arabidopsis thaliana
Source: Gene Ontology annotations
Aspect: cellular component
Evidence codes: IEA electronic annotation

A complex located in a photosynthetic membrane that consists of a photoreaction center associated with accessory pigments and electron carriers. Examples of this component are found in Arabidopsis thaliana and in photosynthetic bacterial and archaeal species.

Genes annotated directly (2):
- psbB (photosystem II 47 kDa protein): part of, IEA
- psbC (photosystem II 44 kDa protein): part of, IEA

Further genes annotated to more specific terms (66):
psaC, LHCB5, LPA19, PSBW, psbK, AT1G77090, psbL, psbA, OHP, PSAN, LHCB2.3, LHCB2.2, PSBY, PSAO, AT3G05410, psaI, PnsL1, PSAE-1, psbJ, PSBO1, PSBP-2, psbZ, PSBP-1, psbD, PSAH2,
PSBO2, PSAL, PSAH-1, PSB27, psbM, PSAD-1, Lhca5, LHCB6, PPL1, PPD1, ycf4, PSAD-2, AT1G76450, PSBX, AT2G28605, PSBQ-2, PPD5, PQL3, PnsL2, LHCB2.1, AT4G37230, psbT, psbE, psbI, PSBQA,
PSI-P, NPQ1, psbH, AT3G63540, PSBR, PnsL3, PSAG, AT5G27390, PSAE-2, PPD6, psaJ, PSB28, PSAK, psaB, PSAF, psbF

Identifier: GO:0009521
Parent terms: is a membrane protein complex; part of photosynthetic membrane
Child terms with annotated genes: photosystem I (22); photosystem II (49)
